Gene-disease associations from all sources, text mining included, DisGeNET
Organism: Homo sapiens
Each line gives the genes, then the name.

MIPEP -> Persistent lactic acidosis
RBM10, HTC2 -> Persistent left superior vena cava
IL2, PIM1, LONP1 -> Persistent lymphocytosis
ATP7A, RUNX2, CTSK, DHCR7, ANKRD11 -> Persistent open anterior fontanelle
NDP, FZD4 -> Persistent primary vitreous
BPTF, GJA1, SRCAP, ATOH7 -> Persistent pupillary membranes
MYRF -> Persistent umbilical sinus
IFNA1, IFNA13 -> Pestivirus Infections
F2, MTHFR -> Petrous Sinus Thrombophlebitis
F2, MTHFR -> Petrous Sinus Thrombosis
SLC25A24 -> Petty Laxova Wiedemann syndrome
STK11 -> Peutz Jehgers polyp
STK11 -> Peutz-Jeghers polyps of small bowel
FGFR1, FGFR2 -> Pfeiffer type acrocephalosyndactyly
LOXL1, ADAMTS17 -> Phacodonesis
HRAS, KRAS -> Phacomatosis pigmentokeratotica
RAC2 -> Phagocytic immunodeficiency
GNA11, GNAQ -> Phakomatosis cesioflammea
GNA11 -> Phakomatosis cesiomarmorata
CANT1 -> Phalangeal dislocation
BDNF -> Phantosmia
TAC1 -> Pharyngeal dysphagia
AD11 -> Pharyngo-Conjunctival Fever
ALB -> Pharyngocutaneous fistula
ST8SIA4 -> Pharyngolaryngitis
GAP43 -> Pharyngotonsillitis
PAH -> Phenylpyruvic acidemia
CHGA -> Pheochromocytoma crisis
NAT8L -> Philadelphia positive acute lymphocytic leukaemia
ATXN2, SH2B3 -> Phlebitis and thrombophlebitis
ITGB1 -> Phlebosclerosis
GJB2 -> Phlegmon
OPN1SW, DDOST, FMR1, MCF2L -> Phobia, Specific
LMBR1 -> Phocomelia of upper limb
OCRL -> Phosphatidylinositol 4,5-Bisphosphate 5-Phosphatase Deficiency
APOC3, FADS1, FADS2, MBOAT7 -> Phosphatidylinositol measurement
FGFR1, FGF23, FGF1 -> Phosphaturic mesenchymal tumor, benign
CDKN2A, FGFR1 -> Phosphaturic mesenchymal tumor, malignant
NRL, PCK2 -> Phosphoenolpyruvate Carboxykinase Deficiency, Mitochondrial
PCK2 -> Phosphoenolpyruvate carboxykinase 2 deficiency
